Gene list: TORC1 signaling (GO:0038202)
Species: Drosophila melanogaster
Database: FlyEnrichr library GO Biological Process GeneRIF
Set type: genes linked to the term through PubMed papers that mention both

Genes (20):
- 192347
- Akt (Akt kinase)
- bsk (basket)
- CG33791 (uncharacterized protein)
- chico (chico)
- Crtc (CREB-regulated transcription coactivator)
- CycG (Cyclin G)
- foxo (forkhead box, sub-group O)
- gig (gigas)
- Lpin (Lipin)
- Mgtor (Megator)
- per (period)
- pont (pontin)
- raptor (raptor)
- rept (reptin)
- Thor (thor)
- mTor (mechanistic Target of rapamycin)
- wac (wee Augmin)
- Wdr24 (WD repeat domain 24)
- wrd (well-rounded)
